# sodium ion transport (GO:0006814)

Organism: Caenorhabditis elegans
Source: WormEnrichr library GO Biological Process GeneRIF
Set type: genes linked to the term through PubMed papers that mention both

Genes (14):
- mec-6 (Mechanosensory abnormality protein 6)
- lgc-55 (Ligand-Gated ion Channel)
- unc-40 (Netrin receptor unc-40)
- apx-1 (Anterior pharynx in excess protein 1;Delta-like protein;EGF-like domain-containing protein)
- slo-2 (RCK N-terminal domain-containing protein)
- nhx-2 (Na(+)/H(+) exchanger protein 2)
- mec-2 (Band 7 domain-containing protein;Mechanosensory protein 2)
- unc-1 (Band 7 domain-containing protein;Protein unc-1)
- acd-1 (DEgenerin Like)
- deg-1 (Degenerin deg-1)
- madd-2 (E3 ubiquitin-protein ligase TRIM9)
- mec-4 (Degenerin mec-4)
- unc-24 (Band 7 domain-containing protein)
- lin-12 (lin-12/Notch intracellular domain)
